Organism: Drosophila melanogaster
Source: FlyBase phenotype annotations (phenotypic class, or the anatomical structure affected)

Genes whose perturbation gives this phenotype (24):
- polo (polo): polo<2> PMID:9914376; polo<1> PMID:9914376; polo<1> PMID:9813088
- dud (dud): dud<Hb328> PMID:9550716
- poe (purity of essence): poe<5970> PMID:9550716
- ms(2)Z0738: ms(2)Z0738<Z0738> PMID:15166148
- betaTub85D (beta-Tubulin at 85D): βTub85D<397> PMID:8330671; βTub85D<n> PMID:8330671
- sbr (small bristles): sbr<17>
- nkg (nanking): nkg<3915> PMID:9550716
- f36 (f36): f36<1> PMID:9267182
- RpS3 (Ribosomal protein S3): RpS3<prv9> PMID:9539436
- moz (mozzarella): moz<UK> PMID:9550716; moz<5720> PMID:9550716
- l(1)8 (lethal (1) 8): l(1)8<1> PMID:97511
- mmei-1 (mmei-1): mmei-1<1> PMID:9267182
- f7 (f7): f7<1> PMID:9267182
- scat (scattered): scat<1> PMID:9550716
- f4 (f4): f4<1> PMID:9267182
- Hsp83 (Heat shock protein 83): Hsp83<e4A> PMID:10049923; Hsp83<e6D> PMID:10049923; Hsp83<08445> PMID:10049923; 2 more
- mlt (mulet): mlt<4210> PMID:9550716
- Tehao (tehao): tho<1> PMID:9550716
- EcR (Ecdysone receptor): EcR<06410> PMID:9550716
- boc: boc<1> PMID:8244010
- ms(2)05704: ms(2)05704<05704> PMID:9550716
- Chc (Clathrin heavy chain): Chc<4> PMID:9550716
- bol (boule): bol<2> PMID:8657280; bol<1> PMID:8244010; bol<1> PMID:8657280
- l(1)10Bh (lethal (1) 10Bh): l(1)10Bh<3ms>

Further genes annotated to more specific terms (18):
Arf6 asun topi Cep97 Rae1 SAK Plp Cep135 Cap-D3 Klp3A Bug22 chic Rcd4 tra nesd tsr Klp10A asp

Phenotype: primary spermatocyte cyst
Male germline cyst containing 16 primary spermatocytes.
Identifier: FBbt:00004938
Parent terms: is a spermatocyte cyst
Child terms with annotated genes: spermatocyte ring canal (6); primary spermatocyte (13)
